Organism: Homo sapiens
Source: miEAA, GO Annotations indirect mature

microRNAs (114):
hsa-miR-4687-3p hsa-miR-21-3p hsa-miR-6778-5p hsa-miR-133b hsa-miR-152-3p hsa-miR-128-1-5p hsa-miR-4722-5p hsa-miR-6499-3p hsa-miR-548z hsa-miR-3934-5p hsa-miR-3666 hsa-miR-4452 hsa-miR-4753-5p hsa-miR-654-5p hsa-miR-6800-3p hsa-miR-185-5p hsa-miR-4517 hsa-miR-200c-3p hsa-miR-221-3p hsa-miR-4519 hsa-miR-183-3p hsa-miR-483-3p hsa-miR-3678-3p hsa-miR-301a-3p hsa-miR-130b-3p
hsa-miR-101-3p hsa-miR-3183 hsa-miR-592 hsa-miR-31-3p hsa-miR-4779 hsa-miR-570-3p hsa-miR-6816-3p hsa-miR-6847-5p hsa-miR-5583-3p hsa-miR-125b-5p hsa-miR-31-5p hsa-miR-6509-5p hsa-miR-1233-5p hsa-miR-3658 hsa-miR-1252-3p hsa-miR-548ac hsa-miR-301b-3p hsa-miR-454-3p hsa-miR-219a-1-3p hsa-miR-6762-5p hsa-miR-4640-5p hsa-miR-200b-3p hsa-miR-340-5p hsa-miR-148a-3p hsa-miR-375-3p
hsa-miR-331-5p hsa-miR-1231 hsa-miR-3646 hsa-miR-764 hsa-miR-6877-5p hsa-miR-548h-3p hsa-miR-541-3p hsa-miR-4725-5p hsa-miR-504-5p hsa-miR-130a-3p hsa-miR-4653-3p hsa-miR-577 hsa-miR-4456 hsa-miR-6769a-5p hsa-miR-4675 hsa-miR-92a-2-5p hsa-miR-122b-3p hsa-miR-6769b-3p hsa-miR-200b-5p hsa-miR-2467-3p hsa-miR-4520-3p hsa-miR-1304-3p hsa-miR-504-3p hsa-miR-148b-3p hsa-miR-6769b-5p
hsa-miR-6733-3p hsa-miR-4723-3p hsa-miR-133a-5p hsa-miR-1227-5p hsa-miR-6881-5p hsa-miR-6768-3p hsa-miR-2054 hsa-miR-483-5p hsa-miR-548bb-3p hsa-miR-607 hsa-miR-2278 hsa-miR-6508-3p hsa-miR-218-5p hsa-miR-4446-3p hsa-miR-3613-3p hsa-miR-124-3p hsa-miR-516b-5p hsa-miR-4520-2-3p hsa-miR-4276 hsa-miR-4529-5p hsa-miR-490-3p hsa-miR-4721 hsa-miR-3936 hsa-miR-3187-3p hsa-miR-9-5p
hsa-miR-548d-3p hsa-miR-4726-5p hsa-miR-7110-3p hsa-miR-125a-3p hsa-miR-597-5p hsa-miR-146b-5p hsa-miR-146a-5p hsa-miR-320c hsa-miR-4295 hsa-miR-122-5p hsa-miR-4741 hsa-miR-155-5p hsa-miR-6845-5p hsa-miR-128-2-5p

microRNA set: endothelial tube lumen extension (GO:0097498)
